Set: GOBP_NEGATIVE_REGULATION_OF_INTERLEUKIN_1_ALPHA_PRODUCTION
Species: Homo sapiens
Database: MSigDB 2026.2.Hs, GO biological process
Description: negative regulation of interleukin-1 alpha production
Exact source: GO:0032690

Members (7):
IL1RAP, MIR142, MIR181C, IL1R2, CX3CL1, MIR181A2, IL1A
